GO term: fatty acid binding
Species: Candida albicans SC5314
Database: Gene Ontology annotations
Description: Binding to a fatty acid, an aliphatic monocarboxylic acids liberated from naturally occurring fats and oils by hydrolysis.
Identifier: GO:0005504
Parent terms: is a lipid binding; is a monocarboxylic acid binding
Aspect: molecular function
Evidence codes: IBA biological aspect of ancestor

Genes annotated directly (3):
- PXP2 (Pxp2p): enables, IBA
- POX1-3 (acyl-CoA oxidase): enables, IBA
- POX1 (Pox1p): enables, IBA
